Transcription factor: ZNF384 (zinc finger protein 384)
Species: Homo sapiens
Database: ChEA3, GTEx co-expression library
Content: the 300 genes whose expression follows the factor's most closely across GTEx samples

Co-expressed genes (300):
ACIN1, CLK2, SRCAP, CNOT3, SETDB1, ANKHD1, DIDO1, NXF1, DDX39B, MAML1, ZNF335, CREBBP, ATP13A1, DHX16, SF1, MED12, WSB2, MED23, DDX23, NFRKB, SZT2, HNRNPH1, HIGD1A, KHNYN, CTC1,
PALM2AKAP2, FUNDC1, ZBTB40, RAB6A, ITFG2, SNRNP200, PCDH9, RAP2A, BRD2, PDZD11, ARID1A, VBP1, TAF13, METTL17, COPS9, CXXC1, BRPF1, ENOPH1, ZSCAN25, PFDN1, UROS, NUDT3, NCAM2, SF3B1, HDDC2,
CPSF7, ANKRD49, ZNF202, CMC2, KMT2D, YWHAE, SCOC, C18orf32, TMEFF1, SRRM2, PCNX3, KANSL1, PPP2R2B, EP300, CDK13, ZNF883, RAB40B, QRICH1, NORAD, GIGYF1, OMG, TTL, UPF1, ZNF316, ACYP2,
PEA15, RBM39, NGRN, WDR73, IKBKB, ALDH5A1, GABARAPL2, RNF11, NFATC2IP, ACBD5, BAZ2A, UNK, QKI, SMARCD1, NDUFB8, XAB2, PFDN2, HCN2, ARNT2, WDR33, AASDHPPT, GPM6B, AKAP17A, ATF6B, DCTN6,
PPP2R2C, STAG3L5P, RAB5A, GET1, IL17D, TEPSIN, USP46, TMUB2, CADM2, AKTIP, MOCS2, SLC35F1, RPL32P3, CCDC174, AKAP8, INSYN1, STAT6, NRG3, ATPAF1, ATP5MJ, CTNND2, APOO, STAU2, FBXW11, POLM,
POU3F2, PPP6R3, TMA7, LRRC4C, GDF1, GCSH, KCNIP1, VXN, METTL3, TSR2, SON, RTN4, DCLK2, KIF21A, PAN3, PRPF3, BAALC, ANKS1B, ETFRF1, FAM171A1, ELFN2, GRIA3, PLPPR1, ZCCHC17, NECAB1,
SMIM45, LHFPL3, SETD1A, KCNQ3, SLC6A1, ILF3, GTF3C2, METTL25B, IRF3, NCOA5, RTL8C, ZCCHC8, ZSWIM8, SELENOW, RAVER1, PTPN11, NIM1K, NKIRAS1, DDX56, CSPG5, CDK2AP1, PIGO, STOML1, GMFB, YWHAG,
RXRB, NUMA1, PGBD2, FNBP4, CRIPT, POU3F3, CDH8, PHACTR3, INO80E, E2F4, PPP2CA, SRP9, MDGA2, CDH20, GRM3, MT3, SNRNP25, RBM23, OCIAD1, PLPPR5, ATP6V1D, YJU2B, SUPT20H, ATP6V1E1, MEGF10,
NDUFA5, RNF208, PBX2, ATP1A2, POLG2, ZNF207, CACNA2D3, DLL3, SIN3A, AK5, UBE2V2, CCNL2, PRP4K, GNAO1, SHISA7, FMN2, ZNF783, FHIP1B, TTC1, DIPK1C, TOP3B, RFK, GTF2H5, COXFA4, SEC24C,
ADAM23, C12orf76, TOE1, U2AF2, FEZ1, NONO, SOX2, HSPBP1, UHRF2, DNAJC7, VTI1B, MCM9, ADORA1, HEPACAM, INTS8, SLC9A6, ZSCAN9, SRSF4, TPPP, CPNE1, DDAH1, PLEKHB1, LRRC7, RNF31, PCBP2,
C2orf80, TSPAN7, OLIG2, PIGX, GDF11, CHKB, POM121, JAKMIP1, PLXNB2, HMGCLL1, RBX1, GPRC5B, OSBPL1A, ZNF266, SLC25A18, MBD6, DDX27, SNN, FXYD7, PNMA2, SRSF6, ARHGEF26-AS1, KCNJ10, FAM171B, CTNNA2,
MTURN, PNN, SERP2, SCD5, SRSF11, LYRM7, NUP160, ERI3, BUD13, PHYHIPL, PTPRZ1, ASXL1, NRSN1, CDAN1, PPP3R1, SERINC1, FRMD5, DYNLL2, FAM107A, NDUFAF8, DPYSL2, PFN2, PTBP1, WDR27, APLP1
